tertiary granule lumen
Homo sapiens, Harmonizome dataset GO Cellular Component Annotations 2025

Link: http://amigo.geneontology.org/amigo/term/GO:1904724
Set type: cellular component
Association: gene-cellular component associations from curated gene annotations
Measurement: association by literature curation

Genes (55):
- AIFM2 (AIF family member 2, ferroptosis suppressor)
- ALDOC (aldolase, fructose-bisphosphate C)
- ARMC8 (armadillo repeat containing 8)
- ASAH1 (N-acylsphingosine amidohydrolase 1)
- B2M (beta-2-microglobulin)
- CANT1 (calcium activated nucleotidase 1)
- CDA (cytidine deaminase)
- CFP (complement factor properdin)
- CHAMP1 (chromosome alignment maintaining phosphoprotein 1)
- CHIT1 (chitinase 1)
- CNN2 (calponin 2)
- CRISP3 (cysteine rich secretory protein 3)
- CST3 (cystatin C)
- CSTB (cystatin B)
- CTSD (cathepsin D)
- CTSH (cathepsin H)
- CTSS (cathepsin S)
- CXCL1 (C-X-C motif chemokine ligand 1)
- CYFIP1 (cytoplasmic FMR1 interacting protein 1)
- DBNL (drebrin like)
- DLC1 (DLC1 Rho GTPase activating protein)
- FLG2 (filaggrin 2)
- FOLR3 (folate receptor gamma)
- FTH1 (ferritin heavy chain 1)
- GGH (gamma-glutamyl hydrolase)
- GOLGA7 (golgin A7)
- GSDMD (gasdermin D)
- HBB (hemoglobin subunit beta)
- IDH1 (isocitrate dehydrogenase (NADP(+)) 1)
- ILF2 (interleukin enhancer binding factor 2)
- LOC112694756 (uncharaterized LOC112694756)
- LRG1 (leucine rich alpha-2-glycoprotein 1)
- LTA4H (leukotriene A4 hydrolase)
- LTF (lactotransferrin)
- LYZ (lysozyme)
- MMP8 (matrix metallopeptidase 8)
- MMP9 (matrix metallopeptidase 9)
- NIT2 (nitrilase family member 2)
- OLFM4 (olfactomedin 4)
- ORM1 (orosomucoid 1)
- OSCAR (osteoclast associated Ig-like receptor)
- PGLYRP1 (peptidoglycan recognition protein 1)
- PGM1 (phosphoglucomutase 1)
- PPBP (pro-platelet basic protein)
- PRSS3 (serine protease 3)
- PTPN6 (protein tyrosine phosphatase non-receptor type 6)
- PTX3 (pentraxin 3)
- QPCT (glutaminyl-peptide cyclotransferase)
- QSOX1 (quiescin sulfhydryl oxidase 1)
- SPTAN1 (spectrin alpha, non-erythrocytic 1)
- TCN1 (transcobalamin 1)
- TIMP2 (TIMP metallopeptidase inhibitor 2)
- TMT1A (thiol methyltransferase 1A)
- TNFAIP6 (TNF alpha induced protein 6)
- YPEL5 (yippee like 5)
